ISG20L2
Homo sapiens, miEAA, miRTarBase mature

microRNAs (51):
hsa-miR-1193 hsa-miR-1199-5p hsa-miR-1234-3p hsa-miR-1307-3p hsa-miR-135a-3p hsa-miR-150-5p hsa-miR-18a-3p hsa-miR-1913 hsa-miR-203a-5p hsa-miR-222-3p hsa-miR-2392 hsa-miR-296-3p hsa-miR-29a-3p hsa-miR-29b-3p hsa-miR-29c-3p hsa-miR-3116 hsa-miR-324-3p hsa-miR-340-3p hsa-miR-3658 hsa-miR-378a-5p hsa-miR-4303 hsa-miR-4722-3p hsa-miR-548ao-5p hsa-miR-548ax hsa-miR-548m
hsa-miR-552-3p hsa-miR-562 hsa-miR-5682 hsa-miR-5697 hsa-miR-5699-5p hsa-miR-585-5p hsa-miR-589-3p hsa-miR-661 hsa-miR-6727-3p hsa-miR-6747-3p hsa-miR-6751-3p hsa-miR-6778-3p hsa-miR-6790-3p hsa-miR-6793-3p hsa-miR-6814-5p hsa-miR-6821-3p hsa-miR-6827-3p hsa-miR-6843-3p hsa-miR-6848-3p hsa-miR-6871-3p hsa-miR-6872-3p hsa-miR-7107-5p hsa-miR-764 hsa-miR-767-5p hsa-miR-874-5p
hsa-miR-877-3p
